PMC8591166-Table 3.XLSX-DOWN-gene Name
Homo sapiens, Enrichr library Rummagene signatures

Study: PMC8591166
Set type: gene sets mined from supplementary tables of open-access papers
Resource: https://rummagene.com/

Labelled down (280):
AAK1, ABCC5, ABI3BP, ABL2, AFMID, AGER, AGL, AGPAT4, AKR1A1, AMOTL1, ANKRD35, ANO4, APLF, ARFIP1, ARHGAP29, ARHGEF19, ARHGEF28, ARID4B, ATF6B, ATOSB, ATP2A3, ATP6V1C2, ATXN2, ATXN2L, BAZ2A,
BAZ2B, BCAS3, BMPR1B, BORCS7, CACNA1C, CADPS, CAPRIN2, CC2D1B, CCNB3, CD84, CELF2, CEP290, CGNL1, CHAMP1, CHD6, CHD9, CHRNB3, CIDEA, CLASP2, CLEC16A, CLP1, CLPB, COL11A2, COL16A1, COL6A3,
CORO2A, CPEB2, CPT1C, CRELD1, DAB2, DENND1A, DEPDC5, DHRS7B, DLG1, DNAI7, DNMT1, DNMT3A, DOT1L, DPAGT1, DSTYK, DTWD1, DZIP3, EGR4, EHBP1, EIF4E3, EIF4G3, ELL3, ELN, EMC1, ENTR1,
EPB41, EPS15L1, ERCC6, ERI3, EYA4, FAAP20, FAM20B, FAM91A1, FBXL12, FGFRL1, GID8, GPANK1, GRAMD1A, HDAC5, HERC1, HIVEP1, HNRNPUL1, HPGDS, HSPA2, IGF1, IGSF3, IL17RE, INPP5B, INSR, INVS,
IP6K1, KCNMA1, KDM5C, KIAA1217, KLF4, LGI4, LIMS2, LLGL2, LMBR1, LMTK2, LSS, LURAP1, M6PR, MAGED2, MAP2, MAP4, MAPK8, MAPK8IP3, MARK2, MAST2, MBD6, MBTD1, MCM9, MDFI, MECR,
MICAL3, MIER1, MIPOL1, MKKS, MLXIPL, MME, MPHOSPH6, MRPL52, MSI2, MTA3, MTCL1, MTHFR, MTMR3, MVK, MYRF, NABP1, NAP1L1, NAV1, NAV2, NCAPD3, NEB, NEK7, NMS, NPY1R, NRXN2,
NTRK3, NUMB, ORAI2, PABPC4, PAN2, PDE4D, PDE7B, PDP1, PEG3, PELP1, PGAM5, PGAP2, PGF, PHTF1, PIKFYVE, PKN3, PLEKHA7, PLXNB1, PMEPA1, POLK, POSTN, PPIP5K1, PPP1R13L, PRDM2, PRKCG,
PRKD2, PRRC2B, PTPRE, PTPRM, PTPRS, RAB11FIP5, RALGPS1, RASGRP3, RASSF4, RBM27, RBMS1, REPS2, RERE, RGS12, RGS7, RGS8, RHBDF2, RIPK3, RNF111, ROCK2, RPH3A, RPS24, RTKN, SAP130, SCAMP4,
SCUBE2, SDR42E1, SEMA5B, SETD3, SFT2D2, SGCD, SGPL1, SHANK3, SIGLEC10, SIGLEC11, SIGLEC16, SLC25A3, SLC25A36, SLC27A1, SLC37A4, SLC6A9, SMURF1, SP140, SP140L, SPAG5, SPEG, SPTAN1, ST3GAL6, STARD9, STAU2,
STN1, SYNJ1, TAF1B, TAOK2, TBC1D5, TCF4, TIPIN, TMEM164, TMEM183A, TMEM183BP, TMEM267, TNFRSF19, TNS1, TPM3, TPRA1, TPRKB, TRAF1, TRAK1, TRAPPC9, TRIM2, TRIM32, TRIM36, TRPC7, TRPM6, TRPV3,
TTC38, TTC9B, TYK2, TYW2, UBE3D, UBR3, USP20, USP25, USP37, VIP, WRN, YPEL1, ZBTB21, ZBTB39, ZBTB7B, ZFP62, ZFX, ZGRF1, ZMIZ1, ZNF2, ZNF3, ZNF385A, ZNF385B, ZNF444, ZNF518B,
ZNF532, ZNF609, ZNF618, ZSCAN20, ZZZ3
